Organism: Homo sapiens
Source: Harmonizome dataset CORUM Protein Complexes
Set type: protein complex
Association: protein-protein complex associations from curated complexes
Measurement: association by literature curation

Genes (14):
BAZ1B, SMARCC2, SUPT16H, VDR, ARID1A, SMARCA4, CHAF1A, SMARCB1, SMARCC1, SMARCE1, SMARCD1, TOP2B, SMARCA2, ACTL6A

Gene set: WINAC complex
Link: http://mips.helmholtz-muenchen.de/genre/proj/corum/complexdetails.html?id=1230
